Structure: mid intestine epithelium
Species: Danio rerio
Database: Alliance of Genome Resources curated wild-type expression
Description: Intestinal epithelium which lines the lumen of the mid intestine.
Identifier: ZFA:0005127
Parent terms: is a intestinal epithelium; part of mid intestine
Aspect: zebrafish anatomy

Genes expressed here (5):
- cdx1b (caudal type homeobox 1 b): (Adult, RNA in situ) PMID:18804112
- fgfr2 (fibroblast growth factor receptor 2): (Larval:Protruding-mouth, RNA in situ) PMID:23484013
- nkx2.2a (NK2 homeobox 2a): (Larval:Protruding-mouth, RNA in situ) PMID:18804112
- fgfr1a (fibroblast growth factor receptor 1a): (Larval:Protruding-mouth, RNA in situ) PMID:23484013
- tcn2 (transcobalamin II): (Larval:Day 5, RNA in situ) PMID:30237171
